Organism: Mus musculus
Source: CellMarker 2.0
Tissue: Uterine cervix
Condition: Female Genital Tract

Marker genes (3):
- Cdh1 (cadherin 1): experiment (PMID 33462395)
- Epcam (epithelial cell adhesion molecule): experiment (PMID 33462395)
- Sfn (stratifin): experiment (PMID 33462395)

Cell type: Epithelial cell, Uterine cervix, Female Genital Tract
Cell Ontology: CL:0000066
Papers: Opposing Wnt signals regulate cervical squamocolumnar homeostasis and emergence of metaplasia. Nature cell biology 2021 (PMID 33462395)
